Organism: Homo sapiens
Source: miEAA, NPInter mature

microRNAs (2):
- hsa-miR-138-2-3p
- hsa-miR-744-3p

microRNA set: NONHSAG024319
